Set: ejection
Species: Homo sapiens
Database: Harmonizome dataset GeneRIF Biological Term Annotations
Set type: biological term
Association: gene-biological term associations from literature-supported statements describing functions of genes
Measurement: association by literature curation

Genes (39):
ACVR1, ADRA2C, ADRB1, ADRB2, ALDH2, ATP2B2, ATP5PF, CAPN2, CD34, CRP, CST3, DPP4, EDN1, ERBB2, F5, FABP3, GH1, GRK2, HGF, IL16, IL17A, IL6, ITGAM, KIF22, LEP,
LEPR, LGALS3, MMP9, MYH7, NPPA, NPPB, PRKG1, PTH, SACK1D, SCN5A, TNFRSF1B, TNNI3, TNNT1, TNNT2
